Organism: Homo sapiens
Source: miEAA, NPInter mature

microRNAs (10):
hsa-miR-4282, hsa-miR-100-3p, hsa-miR-616-3p, hsa-miR-32-3p, hsa-miR-877-3p, hsa-miR-548l, hsa-miR-183-3p, hsa-miR-1248, hsa-miR-548n, hsa-miR-373-3p

microRNA set: PRND
